# chromatoid body

Organism: Gallus gallus
Source: Gene Ontology annotations
Aspect: cellular component
Evidence codes: IEA electronic annotation

A ribonucleoprotein complex found in the cytoplasm of male germ cells, composed of exceedingly thin filaments that are consolidated into a compact mass or into dense strands of varying thickness that branch to form an irregular network. Contains mRNAs, miRNAs, and protein components involved in miRNA processing (such as Argonaute proteins and the endonuclease Dicer) and in RNA decay (such as the decapping enzyme DCP1a and GW182).

Genes annotated directly: located in, IEA (7):
- TDRD5 (tudor domain containing 5)
- MAEL (maelstrom spermatogenic transposon silencer)
- TDRD1 (tudor domain containing 1)
- CLOCK (clock circadian regulator)
- PIWIL1 (piwi like RNA-mediated gene silencing 1)
- TDRD7 (tudor domain containing 7)
- SMG1 (SMG1, nonsense mediated mRNA decay associated PI3K related kinase)

Identifier: GO:0033391
Parent terms: is a cytoplasmic ribonucleoprotein granule
